neural arch
Danio rerio, FishEnrichr library Phenotype GeneRIF Predicted zscore

Set type: genes predicted for the term from their co-expression with genes already linked to it

Genes (98):
- actc2 (actin, alpha, cardiac muscle 2)
- actn3a (actinin alpha 3a)
- alcama (activated leukocyte cell adhesion molecule a)
- atp1a2a (ATPase Na+/K+ transporting subunit alpha 2a)
- bhlhe22 (basic helix-loop-helix family, member e22)
- bmp10 (bone morphogenetic protein 10)
- boc (BOC cell adhesion associated, oncogene regulated)
- cav1 (caveolin 1)
- cav3 (caveolin 3)
- cdh2 (cadherin 2, type 1, N-cadherin (neuronal))
- cdon (cell adhesion associated, oncogene regulated)
- chrnd (cholinergic receptor nicotinic delta subunit)
- cmlc1 (cardiac myosin light chain-1)
- col11a2 (collagen, type XI, alpha 2)
- col18a1a (collagen type XVIII alpha 1 chain a)
- col1a1b (collagen, type I, alpha 1b)
- col4a5 (collagen type IV alpha 5 chain)
- col4a6 (collagen, type IV, alpha 6)
- cxcl12b (C-X-C motif chemokine ligand 12b)
- dlx1a (distal-less homeobox 1a)
- dlx5a (distal-less homeobox 5a)
- dtnba (dystrobrevin, beta a)
- dusp6 (dual specificity phosphatase 6)
- epha4a (eph receptor A4a)
- evx2 (even-skipped homeobox 2)
- fabp7a (fatty acid binding protein 7, brain, a)
- fgfr2 (fibroblast growth factor receptor 2)
- flncb (filamin C, gamma b (actin binding protein 280))
- foxc1b (forkhead box C1b)
- foxo4 (forkhead box O4)
- fus (FUS DNA/RNA binding protein)
- fzd2 (frizzled class receptor 2)
- gas6 (growth arrest specific 6)
- gpib (glucose-6-phosphate isomerase b)
- gsk3ba (glycogen synthase kinase 3 beta, genome duplicate a)
- hapln1a (hyaluronan and proteoglycan link protein 1a)
- hspb11 (heat shock protein, alpha-crystallin-related, b11)
- hspb7 (heat shock protein family B (small) member 7)
- isl2a (ISL LIM homeobox 2a)
- itgb1a (integrin subunit beta 1a)
- jam3b (junctional adhesion molecule 3b)
- kcnh6a (potassium voltage-gated channel subfamily H member 6a)
- lfng (LFNG O-fucosylpeptide 3-beta-N-acetylglucosaminyltransferase)
- lrrc39 (leucine rich repeat containing 39)
- macf1a (microtubule actin crosslinking factor 1a)
- mcamb (melanoma cell adhesion molecule b)
- mdka (midkine a)
- meis1b (Meis homeobox 1 b)
- msrb3 (methionine sulfoxide reductase B3)
- myh10 (myosin, heavy chain 10, non-muscle)
- myhz2 (myosin, heavy polypeptide 2, fast muscle specific)
- mylk3 (myosin light chain kinase 3)
- mylpfa (myosin light chain, phosphorylatable, fast skeletal muscle a)
- myo18aa (myosin XVIIIAa)
- myo18ab (myosin XVIIIA b)
- ngs (notochord granular surface)
- nppa (natriuretic peptide A)
- nr2f1a (nuclear receptor subfamily 2, group F, member 1a)
- nr2f2 (nuclear receptor subfamily 2, group F, member 2)
- ntn1b (netrin 1b)
- otpb (orthopedia homeobox b)
- pcdh18b (protocadherin 18b)
- pgk1 (phosphoglycerate kinase 1)
- popdc2 (popeye domain cAMP effector 2)
- pou3f2b (POU class 3 homeobox 2b)
- ppp2r3a (protein phosphatase 2, regulatory subunit B'', alpha)
- rab11a (RAB11a, member RAS oncogene family)
- rapsn (receptor-associated protein of the synapse, 43kD)
- rnf207b (ring finger protein 207b)
- robo2 (roundabout, axon guidance receptor, homolog 2 (Drosophila))
- rock2a (rho-associated, coiled-coil containing protein kinase 2a)
- s1pr1 (sphingosine-1-phosphate receptor 1)
- slc1a2b (solute carrier family 1 member 2b)
- slc4a4a (solute carrier family 4 member 4a)
- slc6a5 (solute carrier family 6 member 5)
- slit3 (slit homolog 3 (Drosophila))
- smad1 (SMAD family member 1)
- smyd1b (SET and MYND domain containing 1b)
- smyhc1 (slow myosin heavy chain 1)
- sox9a (SRY-box transcription factor 9a)
- sptan1 (spectrin alpha, non-erythrocytic 1)
- stac3 (SH3 and cysteine rich domain 3)
- styxl2 (serine/threonine/tyrosine interacting like 2)
- tbx20 (T-box transcription factor 20)
- tbx2b (T-box transcription factor 2b)
- tfap2a (transcription factor AP-2 alpha)
- tgfb3 (transforming growth factor, beta 3)
- tmod4 (tropomodulin 4 (muscle))
- tnni2a.4 (troponin I type 2a (skeletal, fast), tandem duplicate 4)
- tnnt2a (troponin T type 2a (cardiac))
- tnnt3a (troponin T type 3a (skeletal, fast))
- trim63a (tripartite motif containing 63a)
- unc45b (unc-45 myosin chaperone B)
- vdac2 (voltage-dependent anion channel 2)
- wls (Wnt ligand secretion mediator)
- yap1 (Yes1 associated transcriptional regulator)
- zeb1b (zinc finger E-box binding homeobox 1b)
- znf503 (zinc finger protein 503)
